# sodium-independent organic anion transmembrane transporter activity (GO:0015347)

Organism: Mus musculus
Source: miEAA, GO Annotations indirect mature

microRNAs (15):
mmu-miR-27b-3p, mmu-miR-669n, mmu-let-7b-5p, mmu-miR-129-5p, mmu-miR-1192, mmu-miR-698-3p, mmu-miR-425-5p, mmu-miR-692, mmu-miR-495-3p, mmu-miR-147-3p, mmu-miR-27a-3p, mmu-miR-210-3p, mmu-miR-802-5p, mmu-miR-501-5p, mmu-miR-673-5p
